Organism: Homo sapiens
Source: MSigDB 2026.2.Hs, GO biological process

Members (56):
ADAT2, ADAT3, ARHGAP35, ATP7A, B4GALT5, B4GALT6, BRINP1, C12orf57, CHRNB2, DISC1, DRAXIN, DRD1, DRD2, EPHA4, EPHB1, FGF8, FGFR2, GABRB1, GBA2, GLI2, KIFBP, LHX6, LHX8, MAP2, MAPT,
MYCBP2, NDNF, NFIB, NOVA2, NPY, NRP1, NRP2, NTRK2, OGDH, PAFAH1B1, PALS1, PHOX2B, PLXNA1, PLXNA3, PRKCA, PTEN, RAPGEF2, ROBO1, ROBO2, SCN1B, SCYL2, SEMA3E, SLIT2, SPAST, SPTBN4,
SZT2, TAOK1, TSKU, UQCRQ, WNT5A, ZMIZ1

Gene list: GOBP_CENTRAL_NERVOUS_SYSTEM_NEURON_DEVELOPMENT
central nervous system neuron development
Exact source: GO:0021954
